Organism: Bos taurus
Source: Gene Ontology annotations
Aspect: molecular function
Evidence codes: IBA biological aspect of ancestor; IEA electronic annotation; ISS sequence or structural similarity

Genes annotated directly (9):
- ALKBH5 (alkB homolog 5, RNA demethylase): enables, ISS
- CAPRIN1 (cell cycle associated protein 1): enables, ISS; IEA
- CCNT1 (cyclin T1): enables, ISS; IEA
- CGAS (cyclic GMP-AMP synthase): enables, ISS; IEA
- CIDEC (cell death inducing DFFA like effector c): enables, ISS
- FXR1 (FMR1 autosomal homolog 1): enables, IEA; ISS
- G3BP1 (G3BP stress granule assembly factor 1): enables, IEA; ISS
- SPATA18 (spermatogenesis associated 18): enables, IEA; IBA
- TP53 (tumor protein p53): enables, ISS

Genes annotated directly: enables, IEA (17):
AR, BRD3, FAM81A, FUS, G3BP2, NFE2L2, NLRP1, NUP153, NUP98, PDZD8, PGLYRP2, RXRG, TARDBP, TOP1, UBQLN2, WNK1, WNK3

Genes annotated directly: enables, IBA (9):
SURF6 EDC4 MYOZ2 LIAT1 PRNP EDC3 MKI67 MYOZ1 CDCA2

GO term: molecular condensate scaffold activity
Binding and bringing together two or more macromolecules in contact, permitting those molecules to organize as a molecular condensate.
Identifier: GO:0140693
Synonyms: phase separation nucleation activity; phase separation nucleator activity
Parent terms: is a protein-macromolecule adaptor activity
